Organism: Homo sapiens
Source: Gene Ontology annotations
Aspect: molecular function
Evidence codes: EXP inferred from experiment; IEA electronic annotation; IPI physical interaction; ISS sequence or structural similarity; TAS traceable author statement

Genes annotated directly (9):
- AKAP8L (A-kinase anchoring protein 8 like): enables, TAS PMID:10748171
- CASC3 (CASC3 exon junction complex subunit): enables, EXP (has input EIF4A3) PMID:16931718
- DROSHA (drosha ribonuclease III): enables, IPI with DDX5 PMID:18548003
- ETV3 (ETS variant transcription factor 3): enables, IEA
- POT1 (protection of telomeres 1): enables, IPI with BLM PMID:16030011; IPI with WRN PMID:16030011
- SMAD1 (SMAD family member 1): enables, IPI with DDX5 PMID:18548003
- SMAD3 (SMAD family member 3): enables, IPI with DDX5 PMID:18548003
- SMAD5 (SMAD family member 5): enables, IPI with DDX5 PMID:18548003
- SP7 (Sp7 transcription factor): enables, ISS PMID:17303075

GO term: DEAD/H-box RNA helicase binding
Binding to a DEAD/H-box RNA helicase.
Identifier: GO:0017151
Parent terms: is a enzyme binding
